Organism: Macaca mulatta
Source: Gene Ontology annotations
Aspect: molecular function
Evidence codes: IBA biological aspect of ancestor; IEA electronic annotation

Genes annotated directly: enables, IBA (4):
A0A1D5QAJ9, LOC114669765, SLX1A, SULT1E1

Genes annotated directly: enables, IBA; IEA (4):
- SULT1B1
- SULT1C2
- SULT1C3
- SULT1C4

GO term: aryl sulfotransferase activity
Catalysis of the reaction: 3'-phosphoadenosine 5'-phosphosulfate + a phenol = adenosine 3',5'-bisphosphate + an aryl sulfate.
Identifier: GO:0004062
Synonyms: aryl sulphotransferase activity
Parent terms: is a sulfotransferase activity
